# Pseudoxanthoma Elasticum-Like Disorder with Multiple Coagulation Factor Deficiency

Organism: Homo sapiens
Source: Rat Genome Database disease ontology annotations
Evidence codes: EXP inferred from experiment; IAGP association of genotype and phenotype

Genes annotated directly (1):
- GGCX (gamma-glutamyl carboxylase): EXP from CTD; IAGP from ClinVar; IAGP from OMIM; 3 more

Identifier: DOID:9003245
Synonyms: BODY SKIN HYPERLAXITY DUE TO VITAMIN K-DEPENDENT COAGULATION FACTOR DEFICIENCY; PXE-Like Disorder with Multiple Coagulation Factor Deficiency
Parent terms: is a pseudoxanthoma elasticum; is a Coagulation Protein Disorders
